GO term: inositol trisphosphate metabolic process
Species: Dictyostelium discoideum
Database: Gene Ontology annotations
Description: The chemical reactions and pathways involving myo-inositol phosphate, 1,2,3,4,5,6-cyclohexanehexol, with three phosphate groups attached.
Identifier: GO:0032957
Synonyms: inositol trisphosphate metabolism; IP3 metabolic process; IP3 metabolism
Parent terms: is a inositol phosphate metabolic process
Child terms with annotated genes: inositol trisphosphate biosynthetic process (1)
Aspect: biological process
Evidence codes: IDA direct assay; IEA electronic annotation

Genes annotated directly (2):
- ITPK1 (inositol 1,3,4-triphosphate 5/6 kinase): involved in, IEA
- mipp1 (multiple inositol polyphosphate phosphatase): involved in, IDA PMID:8530362

Further genes annotated to more specific terms (1):
plc
